Organism: Drosophila melanogaster
Source: Alliance of Genome Resources curated wild-type expression

Genes expressed here (1):
- exex (extra-extra): (third instar larval stage, in situ reporter) PMID:27168166

Structure: larval DO4 motor neuron
Motor neuron that innervates the dorsal oblique muscle 4 (muscle 19). There are muscles referred to as dorsal oblique 4 in segments T1 to A7 (Bate, 1993).
Identifier: FBbt:00110238
Synonyms: MN-DO4; MN19-Ib
Parent terms: is a type Ib motor neuron; is a larval internal muscle motor neuron
